# ovarian cancer

Organism: Saccharomyces cerevisiae S288C
Source: Alliance of Genome Resources disease annotations
Evidence codes: IEA electronic annotation; IMP mutant phenotype; ISS sequence or structural similarity

A female reproductive organ cancer that is located in the ovary.

Associated genes (34):
- CTS2 (putative chitinase): marker via orthology, IEA based on CHI3L1 (Hsa)
- CYS4 (cystathionine beta-synthase CYS4): implicated, IMP PMID:35743210; ISS based on CBS (Hsa) PMID:35743210
- FSH1 (putative serine hydrolase): marker via orthology, IEA based on OVCA2 (Hsa)
- FSH2 (putative serine hydrolase): marker via orthology, IEA based on OVCA2 (Hsa)
- FSH3 (putative serine hydrolase): marker via orthology, IEA based on OVCA2 (Hsa)
- HOS2 (histone deacetylase HOS2): marker via orthology, IEA based on HDAC3 (Hsa)
- IPL1 (aurora kinase): implicated via orthology, IEA based on AURKA (Hsa)
- MRE11 (MRX complex nuclease subunit): implicated, IMP PMID:34075539; ISS based on MRE11 (Hsa) PMID:34075539
- MSH2 (mismatch repair ATPase MSH2): implicated, ISS based on MSH2 (Hsa) PMID:26381082
- MSH6 (mismatch repair ATPase MSH6): implicated, ISS based on MSH6 (Hsa) PMID:30283497
- NMA111 (Nma111p): marker via orthology, IEA based on HTRA2 (Hsa)
- OGG1 (8-oxoguanine glycosylase OGG1): implicated via orthology, IEA based on OGG1 (Hsa)
- PKC1 (protein kinase C): implicated via orthology, IEA based on PRKCA (Hsa)
- PMS1 (ATP-binding mismatch repair protein): implicated via orthology, IEA based on PMS2 (Hsa)
- POL2 (DNA polymerase epsilon catalytic subunit): implicated, IMP PMID:29352080; ISS based on POLE (Hsa) PMID:29352080
- RAD10 (DNA repair protein RAD10): marker via orthology, IEA based on ERCC1 (Hsa)
- RAD51 (recombinase RAD51): implicated via orthology, IEA based on RAD51 (Hsa)
- SCH9 (serine/threonine protein kinase SCH9): implicated via orthology, IEA based on AKT1 (Hsa)
- SHM1 (glycine hydroxymethyltransferase SHM1): marker via orthology, IEA based on SHMT1 (Hsa)
- SHM2 (glycine hydroxymethyltransferase SHM2): marker via orthology, IEA based on SHMT1 (Hsa)
- SOD2 (superoxide dismutase SOD2): implicated via orthology, IEA based on SOD2 (Hsa)
- STE6 (ATP-binding cassette a-factor transporter STE6): marker via orthology, IEA based on ABCB1 (Hsa)
- STP22 (ubiquitin-binding ESCRT-I subunit protein STP22): marker via orthology, IEA based on TSG101 (Hsa)
- SWT21 (Swt21p): implicated via orthology, IEA based on WRAP53 (Hsa) | marker via orthology, IEA based on WRAP53 (Hsa)
- TEF1 (translation elongation factor EF-1 alpha): implicated via orthology, IEA based on EEF1A2 (Hsa)
- TEF2 (translation elongation factor EF-1 alpha): implicated via orthology, IEA based on EEF1A2 (Hsa)
- TEP1 (putative phosphatidylinositol-3,4,5-trisphosphate 3-phosphatase): implicated via orthology, IEA based on PTEN (Hsa)
- TFS1 (Tfs1p): marker via orthology, IEA based on PEBP1 (Hsa)
- TRE2 (putative zinc metalloprotease): implicated via orthology, IEA based on TFRC (Hsa)
- TUB2 (beta-tubulin): implicated, ISS based on TUBB3 (Hsa) PMID:25860149
- UBC9 (E2 SUMO-conjugating protein UBC9): marker via orthology, IEA based on UBE2I (Hsa)
- VPS70 (putative zinc metalloprotease): implicated via orthology, IEA based on TFRC (Hsa)
- YLR179C (uncharacterized protein): marker via orthology, IEA based on PEBP1 (Hsa)
- YNK1 (nucleoside diphosphate kinase): marker via orthology, IEA based on NME1 (Hsa); IEA based on NME1 (Hsa), NME2 (Hsa)

Further genes annotated to more specific terms (28):
SRV2, BI3, CLB6, BI4, RHO1, CLB4, COB, RAD3, STE7, GTT2, SKM1, CLB3, BI2, BCY1, YPK1, HCM1, YPK2, RAS2, MGT1, CLA4, PBS2, CDC5, HNT2, RAS1, CLB1,
CLB5, STE20, CLB2

Identifier: DOID:2394
Synonyms: cancer of ovary; malignant ovarian tumor; malignant tumour of ovary; ovarian cancers; ovary cancer; ovary cancers
Parent terms: is a female reproductive organ cancer; is a endocrine gland cancer; is a Ovarian Neoplasms
Child terms with annotated genes: ovary epithelial cancer (30); granulosa cell tumor (6)
